Organism: Danio rerio
Source: Alliance of Genome Resources disease annotations
Evidence codes: IEA electronic annotation

Associated genes (7):
- bmpr2a (bone morphogenetic protein receptor type 2a): implicated via orthology, IEA based on BMPR2 (Hsa)
- bmpr2b (bone morphogenetic protein receptor type 2b): implicated via orthology, IEA based on BMPR2 (Hsa)
- mtrr (5-methyltetrahydrofolate-homocysteine methyltransferase reductase): implicated via orthology, IEA based on MTRR (Hsa)
- nkx2-5 (NK2 homeobox 5): implicated via orthology, IEA based on NKX2-5 (Hsa)
- nkx2.7 (NK2 transcription factor related 7): implicated via orthology, IEA based on NKX2-6 (Hsa)
- tbx2a (T-box transcription factor 2a): implicated via orthology, IEA based on TBX2 (Hsa)
- tbx2b (T-box transcription factor 2b): implicated via orthology, IEA based on TBX2 (Hsa)

Further genes annotated to more specific terms (75):
- actc1a (actin alpha cardiac muscle 1a)
- actc1b (actin alpha cardiac muscle 1b)
- actc2 (actin, alpha, cardiac muscle 2)
- bcor (BCL6 corepressor)
- bmp10 (bone morphogenetic protein 10)
- bmp4 (bone morphogenetic protein 4)
- ccdc22 (CCC complex scaffolding subunit CCDC22)
- ccn1 (cellular communication network factor 1)
- cited2 (Cbp/p300 interacting transactivator with ED-rich tail 2)
- dnah5 (dynein, axonemal, heavy chain 5)
- dnah9l (dynein, axonemal, heavy polypeptide 9 like)
- dock1 (dedicator of cytokinesis 1)
- dpysl5a (dihydropyrimidinase like 5a)
- dpysl5b (dihydropyrimidinase like 5b)
- ece1 (endothelin converting enzyme 1)
- ephb4a (eph receptor B4a)
- ephb4b (eph receptor B4b)
- fgf8a (fibroblast growth factor 8a)
- fgf8b (fibroblast growth factor 8b)
- flt4 (fms related receptor tyrosine kinase 4)
- gata4 (GATA binding protein 4)
- gata5 (GATA binding protein 5)
- gata6 (GATA binding protein 6)
- gja1a (gap junction protein alpha 1a)
- gja1b (gap junction protein alpha 1b)
- gja5a (gap junction protein, alpha 5a)
- gja5b (gap junction protein, alpha 5b)
- glyr1 (glyoxylate reductase 1 homolog (Arabidopsis))
- hey2 (hes related family bHLH transcription factor with YRPW motif 2)
- hira (histone cell cycle regulator a)
- ift172 (intraflagellar transport 172)
- igf2a (insulin like growth factor 2a)
- igf2b (insulin like growth factor 2b)
- invs (inversin)
- isl1a (ISL LIM homeobox 1a)
- isl1b (ISL LIM homeobox 1b)
- jag1a (jagged canonical Notch ligand 1a)
- jag1b (jagged canonical Notch ligand 1b)
- mdfic (MyoD family inhibitor domain containing)
- mks1 (MKS transition zone complex subunit 1)
- mmp9 (matrix metallopeptidase 9)
- mthfd1a (methylenetetrahydrofolate dehydrogenase (NADP+ dependent) 1a, methenyltetrahydrofolate cyclohydrolase, formyltetrahydrofolate synthetase)
- mthfd1b (methylenetetrahydrofolate dehydrogenase (NADP+ dependent) 1b)
- mthfr (methylenetetrahydrofolate reductase (NAD(P)H))
- myh6 (myosin, heavy chain 6, cardiac muscle, alpha)
- myh7 (myosin heavy chain 7)
- nfatc1 (nuclear factor of activated T cells 1)
- nr1d2a (nuclear receptor subfamily 1, group D, member 2a)
- nr1d2b (nuclear receptor subfamily 1, group D, member 2b)
- nrp1a (neuropilin 1a)
- nrp1b (neuropilin 1b)
- ntf3 (neurotrophin 3)
- phc1 (polyhomeotic homolog 1)
- popdc1 (popeye domain cAMP effector 1)
- ptpn11a (protein tyrosine phosphatase non-receptor type 11a)
- ptpn11b (protein tyrosine phosphatase non-receptor type 11b)
- recql4 (RecQ helicase-like 4)
- sall4 (spalt-like transcription factor 4)
- si:dkey-233k19.3 (si:dkey-233k19.3)
- smyhc1 (slow myosin heavy chain 1)
- smyhc2 (slow myosin heavy chain 2)
- smyhc3 (slow myosin heavy chain 3)
- sos1 (son of sevenless homolog 1 (Drosophila))
- srcap (Snf2-related CREBBP activator protein)
- tbx1 (T-box transcription factor 1)
- tbx20 (T-box transcription factor 20)
- tbx5a (T-box transcription factor 5a)
- tbx5b (T-box transcription factor 5b)
- tcf21 (transcription factor 21)
- tll1 (tolloid-like 1)
- txnl4a (thioredoxin-like 4A)
- vps35l (VPS35 endosomal protein sorting factor like)
- washc5 (WASH complex subunit 5)
- zfpm2a (zinc finger protein, FOG family member 2a)
- zfpm2b (zinc finger protein, FOG family member 2b)

Disease: heart septal defect
Abnormalities in any part of the HEART SEPTUM resulting in abnormal communication between the left and the right chambers of the heart. The abnormal blood flow inside the heart may be caused by defects in the ATRIAL SEPTUM, the VENTRICULAR SEPTUM, or both.
Identifier: DOID:1681
Synonyms: cardiac septal defects; congenital heart septal defects; congenital septal defect of heart; heart septal defects; septal defect
Parent terms: is a congenital heart disease
Child terms with annotated genes: syndromic microphthalmia 2 (1); ventricular septal defect (54); atrial heart septal defect (42)
